MP_DECREASED_MESANGIAL_CELL_NUMBER
Mus musculus, MSigDB 2026.2.Mm, Mammalian Phenotype Ontology

decreased number of the phagocytic cells in the capillary tuft of the renal glomerulus, interposed between endothelial cells and the basement membrane in the central or stalk region of the tuft

Exact source: MP:0011428

Members (5):
Arhgdia, Gpr4, Notch2, Pdgfb, Pdgfrb
